Organism: Mus musculus
Source: miEAA, miRTarBase mature

microRNAs (5):
mmu-let-7b-5p, mmu-miR-154-5p, mmu-miR-467b-5p, mmu-miR-467e-5p, mmu-miR-467h

microRNA set: Zc3h11a
